Organism: Homo sapiens
Source: Enrichr library Rummagene kinases
Set type: gene sets mined from supplementary tables of open-access papers
Resource: https://rummagene.com/

Genes (39):
FGF12 IDH2 PIK3C3 CTLA4 FLT3 ARFRP1 SDHB MGA NTHL1 RPS6KB2 NFE2L2 INSR AXL WWTR1 DIS3 PTGS2 PARP3 ERCC2 KEAP1 TP63 BCR LATS2 ABCG2 PRKD1 RB1
RAC1 CEBPA EIF4E SLIT2 SOX17 CARM1 TERT STK11 PNRC1 MAP3K14 EZH2 MTOR GATA6 CD79A

Gene list: PMC9761125-atm-10-22-1246-supplementary.pdf-1-ACVR1 ACVR1
Study: PMC9761125
